TG(22:1(13Z)/14:1(9Z)/22:1(13Z))
Homo sapiens, Harmonizome dataset HMDB Metabolites of Enzymes

Link: http://www.hmdb.ca/metabolites/HMDB51527
Set type: metabolite
Association: protein-metabolite associations by manual literature curation
Measurement: association by literature curation

Genes (34):
APOA1, APOA4, APOA5, APOB, APOC3, APOE, CD36, CEL, CES1, CETP, CPT1A, CPT1B, CPT2, DGAT1, DGAT2, LIPA, LIPC, LIPE, LIPF, LIPG, LPL, MGLL, MOGAT1, MOGAT2, MOGAT3,
MTTP, P4HB, PLB1, PNLIP, PNLIPRP1, PNLIPRP2, PNPLA3, PNPLA4, SLC27A1
